Organism: Homo sapiens
Source: SMPDB, Enrichment Map gene sets

Genes (10):
- ATP4A (ATPase H+/K+ transporting subunit alpha)
- ATP4B (ATPase H+/K+ transporting subunit beta)
- CA1 (carbonic anhydrase 1)
- CCKBR (cholecystokinin B receptor)
- CHRM3 (cholinergic receptor muscarinic 3)
- CLIC2 (CLIC family member 2)
- GAST (gastrin)
- HRH2 (histamine receptor H2)
- SST (somatostatin)
- SSTR4 (somatostatin receptor 4)

Pathway: Ranitidine Action Pathway
Identifier: SMP0000230
